Relations of Homo sapiens CNEP1R1 in curated interaction databases, through Pathway Commons

CNEP1R1 interacts with CTDNEP1 (IntAct/BioGRID) [PMID 22134922]; ELAVL1 (BioGRID) [PMID 19322201]; ESR1 (IntAct/BioGRID) [PMID 31527615]; RNF4 (BioGRID) [PMID 29180619]; UBE2N (BioGRID) [PMID 25548215].